Transcription factor: L3MBTL3 (L3MBTL histone methyl-lysine binding protein 3)
Species: Homo sapiens
Database: ChEA3 tissue library, ovary
Content: genes co-expressed with the factor in samples of this tissue

Co-expressed genes (300):
OR8B2, UNC79, PADI6, OR52Z1, UBQLN3, TYRL, CTD-2230M5.3, MTND2P6, TRAV23DV6, RP4-725G10.3, KRT18P4, RP11-393K19.1, GSTM5P1, OR10AD1, GSTM2, RP11-3L10.3, PRB3, NDUFB9P1, RPS3AP43, SLC22A6, RP11-471G13.2, RP11-546M4.1, FCF1P9, MTND1P36, SDAD1P2,
RP6-204F4.2, TRAV13-1, RP11-466J24.1, IPO7P2, RP5-1024G6.9, MRPL20P1, KRT18P43, GOLGA6L3P, RP11-342F21.1, RPL23AP51, CARTPT, RP5-947P14.2, RP11-81M19.1, RP11-109N23.1, RP11-844G16.1, TBC1D3P3, AC016716.1, RP11-467L19.8, NSG2, KRT8P13, KCNMB3P1, RAX, AC073465.1, USP12PX, FAM30B,
RP11-577N1.2, AC017078.1, IGKV2-10, RP11-347J14.4, ACTL9, CASS4, OR5T1, RP11-289I10.2, ST13P19, ARL2BPP2, CICP5, POPDC3, AMHR2, OR4C50P, FAM8A2P, ELMO2P1, RPSAP16, TTN, RIMKLBP1, RP11-311P8.2, RP11-62C3.10, LMOD2, RP11-19G24.1, PALB2, AC008155.2,
RP11-16F15.4, ZPR1P1, RP11-95J11.1, RP11-84A14.6, HMGB3P10, IL5, AC004987.10, RP11-177B4.1, RP11-641C17.4, RP11-742D12.1, MTND4P15, TLE1P1, HMGB1P7, FAM86KP, DGAT2L7P, ASB16, ACVR1C, RP11-204M4.1, RPSAP74, VSTM5, TPT1P8, DUSP16, ACTN3, HTR3E, RPF2P1,
RP11-44N12.4, CTC-563A5.4, GMFBP1, HMGN1P30, RP11-477J21.2, RP11-767N6.2, BNIP3P36, NEK5, NPIPA7, EIF1P3, TNFRSF13B, WDR37, AC083873.4, RCC2P6, MYL2, MYBPC1, MTMR11, SEPTIN4, NCR1, KCTD9P5, H2BW2, PGK1P2, RP11-574E24.3, RP11-320N7.1, RP11-805L22.2,
CA3, KRT24, AC005176.2, MARCHF10, MTMR8, CSRP3, AE000658.25, ODAD1, TACR2, CACNA1S, PA2G4P3, SIRPG, NDUFAB1P1, C22orf31, OR10H3, CARM1, RP11-211G3.2, LGALS14, TESC, SMTNL1, TRIM50, RP11-453N18.1, KRT18P63, TPD52L3, RP11-403D15.1,
ZNF792, HNRNPA1P27, MYH7, CNTNAP3P5, OR5M6P, PTPRVP, OC90, PIWIL3, NPM1P29, ZNF603P, RP11-278J20.2, BTBD16, RP11-1305N21.3, MYOM2, AC073091.2, OR7E85P, SEC24A, H2AZP3, TCP10L3, RP11-12N13.1, PIP5K1P1, MYLK2, RP11-128A6.3, CICP23, NEB,
VEZF1P1, SHC1P2, DGKG, MYL11, AC092835.2, FLT3, LHX6, TAMALIN, ASB5, RP5-1021I20.4, KRT42P, SPC25, RP11-432I13.6, TPH1, THUMPD2, GPIHBP1, FKBP9P1, WDR17, GORASP1, GUSBP6, CMYA5, MAP3K7CL, CKAP2L, ZCWPW2, DNAI7,
AC062016.3, CTD-2528L19.3, IZUMO2, ZNF429, CKM, AC084219.2, HEATR4, MRPS36P1, GNRHR2P1, TPSAB1, UNC45B, RP11-210N13.1, ZFR2, AC018641.7, LDHC, AC005077.8, INGX, TNNT3, SLC28A2, RP11-887P2.3, TAS2R13, CHURC1-FNTB, CAMK2A, NINL, METTL27,
CENPIP1, AK3P2, SOBP, BPIFB4, PRADC1P1, IGKV1-8, POLR2D, SLC10A7, MLX, CFAP210, RPL7P23, ZNF570, HOMEZ, RSRC1, UNC119B, RP11-305E17.4, ST13P18, MYH2, CTC-471F3.5, PCDHB16, CENPP, TET1P1, ELMOD1, IFT80, RXRG,
RP11-1070B7.2, YES1P1, RPS20P22, SLITRK2, KRT18P58, RBM24, RBM4B, SPDYE2B, AC004980.10, RP11-848G14.2, DNAH10OS, AGGF1P2, RP11-364B6.2, RP11-347C18.1, NIFKP4, SPECC1L, C20orf96, ADAMTSL5, DCAF8L1, AC004076.9, TMPRSS12, CTD-2049O17.1, CELF5, RP11-314N2.2, BTF3P12,
TCHHL1, KCNC2, NUP88, RP11-456P18.2, VN1R88P, CTB-134H23.2, AMD1P1, TMF1, RP11-1166P10.1, CTBP2, GAPDHP16, ARHGAP23P1, APOBEC2, TP63, GALNT9, RP11-384B12.3, TEX10, ATPAF1, ACTN2, IGLON5, TNFAIP8, HSPA8P5, ZNF385C, TNNC1, SRGAP2
